microRNA set: lateral semicircular canal development (GO:0060875)
Species: Mus musculus
Database: miEAA, GO Annotations indirect mature

microRNAs (3):
mmu-miR-1264-3p, mmu-miR-3963, mmu-miR-687
